Organism: Homo sapiens
Source: miEAA, miRTarBase mature

microRNAs (69):
- hsa-miR-6774-5p
- hsa-miR-598-3p
- hsa-miR-1233-3p
- hsa-miR-4712-3p
- hsa-miR-7-2-3p
- hsa-miR-4476
- hsa-miR-4306
- hsa-miR-4726-3p
- hsa-miR-296-5p
- hsa-miR-766-5p
- hsa-miR-7974
- hsa-miR-4763-3p
- hsa-miR-5688
- hsa-miR-7-1-3p
- hsa-miR-195-5p
- hsa-miR-30b-5p
- hsa-miR-4312
- hsa-miR-122-5p
- hsa-miR-128-3p
- hsa-miR-550b-2-5p
- hsa-miR-30a-5p
- hsa-miR-1-3p
- hsa-miR-19a-3p
- hsa-miR-30e-5p
- hsa-miR-125a-3p
- hsa-miR-550a-5p
- hsa-miR-185-5p
- hsa-miR-495-3p
- hsa-miR-6504-5p
- hsa-miR-155-5p
- hsa-miR-30d-5p
- hsa-miR-6724-5p
- hsa-miR-4687-3p
- hsa-miR-3173-3p
- hsa-miR-1225-3p
- hsa-miR-3064-5p
- hsa-miR-30c-5p
- hsa-miR-582-3p
- hsa-miR-3916
- hsa-miR-6808-5p
- hsa-miR-6773-5p
- hsa-miR-4533
- hsa-miR-1207-5p
- hsa-miR-4668-5p
- hsa-miR-124-3p
- hsa-miR-4641
- hsa-miR-550a-3-5p
- hsa-miR-4490
- hsa-miR-3125
- hsa-miR-6893-5p
- hsa-miR-6889-3p
- hsa-miR-6876-5p
- hsa-miR-1271-3p
- hsa-miR-15b-5p
- hsa-miR-1909-3p
- hsa-miR-484
- hsa-miR-16-5p
- hsa-miR-940
- hsa-miR-6722-3p
- hsa-miR-3189-3p
- hsa-miR-635
- hsa-miR-19b-3p
- hsa-miR-6859-5p
- hsa-miR-4511
- hsa-miR-125a-5p
- hsa-miR-18a-5p
- hsa-miR-583
- hsa-miR-15a-5p
- hsa-miR-6891-5p

microRNA set: B4GALT1
